Set: Alprazolam
Species: Homo sapiens
Database: Harmonizome dataset CTD Gene-Chemical Interactions
Description: A member of the class of triazolobenzodiazepines that is 4H-[1,2,4]triazolo[4,3-a][1,4]benzodiazepine carrying methyl, phenyl and chloro substituents at positions 1, 6 and 8 respectively. Alprazolam is only found in individuals that have taken this drug. (Chemical Entities of Biological Interest Ontology, CHEBI_2611)
Link: http://ctdbase.org/detail.go?type=chem&acc=D000525
Set type: chemical
Association: gene-chemical associations by manual literature curation
Measurement: association by literature curation

Genes (13):
CAPN1, CASP3, IL2, CTSB, PARP1, TRHR, SLC22A2, LHB, PPIA, PLCB1, TRH, CYP3A5, CYP3A4
